Organism: Xenopus tropicalis
Source: Alliance of Genome Resources disease annotations
Evidence codes: IEA electronic annotation

Associated genes (1):
- dot1l (DOT1-like histone H3K79 methyltransferase): implicated via orthology, IEA based on DOT1L (Hsa)

Disease: Nil-Deshwar neurodevelopmental syndrome
A syndrome characterized by a range of congenital anomalies and central nervous system dysfunction, including global developmental delay, feeding difficulties, hypotonia, and impaired intellectual development that has material basis in heterozygous mutation in the DOT1L gene on chromosome 19p13.
Identifier: DOID:0070652
Parent terms: is a autosomal dominant disease; is a syndrome; is a Neurodevelopmental Disorders
